trigeminal ganglion development
Homo sapiens, miEAA, miRPathDB GO Biological process mature

microRNAs (1):
hsa-miR-605-5p
